GO term: negative regulation of proteasomal protein catabolic process
Species: Danio rerio
Database: Gene Ontology annotations
Description: Any process that stops, prevents or reduces the frequency, rate or extent of proteasomal protein catabolic process.
Identifier: GO:1901799
Synonyms: down regulation of proteasomal protein catabolic process; down regulation of proteasome-mediated protein catabolic process; down regulation of proteasome-mediated protein catabolism; down-regulation of proteasomal protein catabolic process; down-regulation of proteasome-mediated protein catabolic process; down-regulation of proteasome-mediated protein catabolism
Parent terms: is a negative regulation of protein catabolic process; is a regulation of proteasomal protein catabolic process
Regulates: negatively regulates proteasomal protein catabolic process
Child terms with annotated genes: negative regulation of proteasomal ubiquitin-dependent protein catabolic process (4); negative regulation of ERAD pathway (1)
Aspect: biological process
Evidence codes: IBA biological aspect of ancestor

Genes annotated directly (1):
- psmf1 (proteasome inhibitor subunit 1): involved in, IBA

Further genes annotated to more specific terms (5):
- ubxn1 (UBX domain protein 1)
- bag6l (BCL2 associated athanogene 6, like)
- ubxn2a (UBX domain protein 2A)
- n4bp1 (nedd4 binding protein 1)
- hsp90ab1 (heat shock protein 90 alpha family class B member 1)
